# U4 SNRNP

Organism: Homo sapiens
Source: Enrichr library COMPARTMENTS Curated 2025
Set type: proteins located in a subcellular compartment
Resource: https://compartments.jensenlab.org/Search

Genes (9):
- SNRPF (small nuclear ribonucleoprotein polypeptide F)
- SNRPB (small nuclear ribonucleoprotein polypeptides B and B1)
- DDX39B (DExD-box helicase 39B)
- SNRPN (small nuclear ribonucleoprotein polypeptide N)
- SNRPD3 (small nuclear ribonucleoprotein D3 polypeptide)
- SNRPD2 (small nuclear ribonucleoprotein D2 polypeptide)
- SNRPG (small nuclear ribonucleoprotein polypeptide G)
- PRPF31 (pre-mRNA processing factor 31)
- SNRPE (small nuclear ribonucleoprotein polypeptide E)
